Gene set: GOBP_REGULATION_OF_ACUTE_INFLAMMATORY_RESPONSE
Species: Mus musculus
Database: MSigDB 2026.2.Mm, GO biological process
Description: regulation of acute inflammatory response
Exact source: GO:0002673

Members (60):
Adam8, Adcyap1, Adora1, Alox5ap, Aoc3, Ash1l, Btk, C2cd4a, C2cd4b, C3, Ccl5, Ccr5, Ccr7, Cnr1, Dnase1, Dnase1l3, Ednrb, F12, Fcer1a, Fcer1g, Fcgr1, Fcgr2b, Fcgr3, Ffar2, Ffar3,
Fut7, Gstp1, Hpse, Ighe, Ighg1, Ighg2b, Ighg2c, Ighg3, Il1b, Il20rb, Il4, Il6, Ins1, Ins2, Lrp1, Nlrp3, Npy, Npy1r, Npy5r, Park7, Pik3cg, Pla2g2d, Pparg, Prnp, Ptger3,
Ptges, Ptgs2, Rhbdd3, Selenos, Spn, Tac1, Tnf, Tnfrsf11a, Tnfsf11, Zp3
